Phenotype: larval metathoracic sensillum
Species: Drosophila melanogaster
Database: FlyBase phenotype annotations (phenotypic class, or the anatomical structure affected)
Description: Any larval sensillum (FBbt:00007240) that is part of some metathoracic segment (FBbt:00000019).
Identifier: FBbt:00002764
Parent terms: is a embryonic/larval thoracic sensillum; part of larval metathoracic segment
Child terms with annotated genes: metathoracic lateral Kolbchen lbd (1); metathoracic ventral Kolbchen vbd (1); metathoracic Keilin organ (2)

Genes whose perturbation gives this phenotype (1):
- kis (kismet): kis<1> (embryonic stage, germline clone) PMID:10021337

Further genes annotated to more specific terms (2):
ftz Poxn
